Organism: Mus musculus
Source: CellMarker 2.0
Tissue: Kidney
Condition: normal

Marker genes (7):
- Cd22 (CD22 antigen): experiment (PMID 30826016)
- Cd38 (CD38 antigen): experiment (PMID 30826016)
- Fcer2a (Fc receptor, IgE, low affinity II, alpha polypeptide): experiment (PMID 30826016)
- Fob1 (F-line obesity QTL 1): experiment (PMID 34813503)
- Fob2 (F-line obesity QTL 2): experiment (PMID 34813503)
- Pax5 (paired box 5): experiment (PMID 30826016)
- Ptprc (protein tyrosine phosphatase receptor type C): experiment (PMID 30826016)

Cell type: Follicular B cell, Kidney
Cell Ontology: CL:0000843
Papers: Representation and relative abundance of cell-type selective markers in whole-kidney RNA-Seq data. Kidney international 2019 (PMID 30826016) | CD153/CD30 signaling promotes age-dependent tertiary lymphoid tissue expansion and kidney injury. The Journal of clinical investigation 2021 (PMID 34813503)
